clathrin coat of coated pit
Gallus gallus, Gene Ontology annotations

The coat found on coated pits and the coated vesicles derived from coated pits; comprises clathrin and the AP-2 adaptor complex.

Identifier: GO:0030132
Parent terms: is a clathrin coat; is a plasma membrane protein complex; part of clathrin-coated pit
Child terms with annotated genes: AP-2 adaptor complex (9)
Aspect: cellular component
Evidence codes: IBA biological aspect of ancestor; IEA electronic annotation

Genes annotated directly (2):
- EPS15L1 (epidermal growth factor receptor pathway substrate 15 like 1): part of, IBA; IEA
- EPS15 (epidermal growth factor receptor pathway substrate 15): part of, IBA; IEA

Genes annotated directly: part of, IEA (5):
CLTCL1, CLTA, PICALM, CLTB, CLTC

Further genes annotated to more specific terms (8):
STON2, AP2S1, TBC1D5, SLC18A3, AP2A2, AP2M1, STON1, AP2B1
